microRNA set: Ipo9
Species: Mus musculus
Database: miEAA, miRTarBase mature

microRNAs (3):
mmu-miR-496a-3p mmu-miR-1199-5p mmu-miR-26a-5p
